# central amygdaloid nucleus

Organism: Homo sapiens
Source: Harmonizome dataset TISSUES Text-mining Tissue Protein Expression Evidence Scores
Set type: tissue
Association: protein-tissue associations from automated text-mining of biomedical literature
Measurement: association by text-mining

A nucleus in the corticomedial part of the amygdaloid body, providing the major relay for projections from the amygdala to the brainstem and also receiving numerous return projections. (BRENDA Tissue and Enzyme Source Ontology, BTO_0002686)

Genes (63):
- FOS (Fos proto-oncogene, AP-1 transcription factor subunit)
- CRH (corticotropin releasing hormone)
- NTS (neurotensin)
- TH (tyrosine hydroxylase)
- ACE (angiotensin I converting enzyme)
- PNMT (phenylethanolamine N-methyltransferase)
- CALCA (calcitonin related polypeptide alpha)
- OXT (oxytocin/neurophysin I prepropeptide)
- GAL (galanin and GMAP prepropeptide)
- PDYN (prodynorphin)
- MARCHF7 (membrane associated ring-CH-type finger 7)
- TAC1 (tachykinin precursor 1)
- GAD2 (glutamate decarboxylase 2)
- SST (somatostatin)
- PTH2R (parathyroid hormone 2 receptor)
- DBH (dopamine beta-hydroxylase)
- NPS (neuropeptide S)
- TECTA (tectorin alpha)
- CCK (cholecystokinin)
- EHHADH (enoyl-CoA hydratase and 3-hydroxyacyl CoA dehydrogenase)
- CYLD (CYLD lysine 63 deubiquitinase)
- NPY5R (neuropeptide Y receptor Y5)
- UAP1 (UDP-N-acetylglucosamine pyrophosphorylase 1)
- MEA1 (male-enhanced antigen 1)
- PTH2 (parathyroid hormone 2)
- POMC (proopiomelanocortin)
- NPW (neuropeptide W)
- CARD16 (caspase recruitment domain family member 16)
- NPY (neuropeptide Y)
- OPRM1 (opioid receptor mu 1)
- GALR3 (galanin receptor 3)
- NUCB2 (nucleobindin 2)
- HCRT (hypocretin neuropeptide precursor)
- CA4 (carbonic anhydrase 4)
- NR3C1 (nuclear receptor subfamily 3 group C member 1)
- WFS1 (wolframin ER transmembrane glycoprotein)
- LIM2 (lens intrinsic membrane protein 2)
- CYP19A1 (cytochrome P450 family 19 subfamily A member 1)
- MLNR (motilin receptor)
- IRF6 (interferon regulatory factor 6)
- PTPRN2 (protein tyrosine phosphatase receptor type N2)
- CA14 (carbonic anhydrase 14)
- NPB (neuropeptide B)
- DRD1 (dopamine receptor D1)
- CAMKK2 (calcium/calmodulin dependent protein kinase kinase 2)
- ACHE (acetylcholinesterase (Yt blood group))
- FAT1 (FAT atypical cadherin 1)
- GALR2 (galanin receptor 2)
- NR4A1 (nuclear receptor subfamily 4 group A member 1)
- OXTR (oxytocin receptor)
- KLK15 (kallikrein related peptidase 15)
- HTR1A (5-hydroxytryptamine receptor 1A)
- CRHR1 (corticotropin releasing hormone receptor 1)
- PTBP1 (polypyrimidine tract binding protein 1)
- PRSS21 (serine protease 21)
- HOMER1 (homer scaffold protein 1)
- PPP1R1B (protein phosphatase 1 regulatory inhibitor subunit 1B)
- CPB2 (carboxypeptidase B2)
- PTK7 (protein tyrosine kinase 7 (inactive))
- AVP (arginine vasopressin)
- MYBPC1 (myosin binding protein C1)
- RNASE2 (ribonuclease A family member 2)
- CHAT (choline O-acetyltransferase)
